Relations of Homo sapiens HLA-DRB5 in MSigDB transcription factor motif sets, through Pathway Commons

HLA-DRB5 has its expression controlled by MYOD1.